WP_BURN_WOUND_HEALING
Mus musculus, MSigDB 2026.2.Mm, WikiPathways

Burn wound healing

Exact source: WP5056

Members (15):
- Lama1 (laminin, alpha 1)
- Col1a1 (collagen, type I, alpha 1)
- Nos2 (nitric oxide synthase 2, inducible)
- Prodh2 (proline dehydrogenase (oxidase) 2)
- Gja1 (gap junction protein, alpha 1)
- Tgfb1 (transforming growth factor, beta 1)
- Pecam1 (platelet/endothelial cell adhesion molecule 1)
- Nlrp3 (NLR family, pyrin domain containing 3)
- Tgfbrap1 (transforming growth factor, beta receptor associated protein 1)
- Nos3 (nitric oxide synthase 3, endothelial cell)
- Hbegf (heparin-binding EGF-like growth factor)
- Vegfa (vascular endothelial growth factor A)
- Acta1 (actin alpha 1, skeletal muscle)
- Flii (flightless I actin binding protein)
- Tnf (tumor necrosis factor)
